Gene list: blood vessel morphogenesis (GO:0048514)
Species: Danio rerio
Database: FishEnrichr library GO Biological Process GeneRIF Predicted zscore
Set type: genes predicted for the term from their co-expression with genes already linked to it

Genes (87):
- ackr3b (atypical chemokine receptor 3b)
- acvrl1 (activin A receptor like type 1)
- adgrg6 (adhesion G protein-coupled receptor G6)
- akt2 (AKT serine/threonine kinase 2)
- atr (ATR checkpoint kinase)
- bcl2a (BCL2 apoptosis regulator a)
- bcl2l10 (BCL2 like 10)
- cav1 (caveolin 1)
- cavin1b (caveolae associated protein 1b)
- cbfb (core-binding factor subunit beta)
- ccdc80 (coiled-coil domain containing 80)
- cdon (cell adhesion associated, oncogene regulated)
- cisha (cytokine inducible SH2 containing protein a)
- col18a1a (collagen type XVIII alpha 1 chain a)
- crabp2b (cellular retinoic acid binding protein 2, b)
- creb3l2 (cAMP responsive element binding protein 3 like 2)
- crip2 (cysteine rich protein 2)
- crispld2 (cysteine rich secretory protein LCCL domain containing 2)
- cxcl18b (chemokine (C-X-C motif) ligand 18b)
- ddit3 (DNA damage inducible transcript 3)
- dlx2a (distal-less homeobox 2a)
- dlx3b (distal-less homeobox 3b)
- dpt (dermatopontin)
- dusp4 (dual specificity phosphatase 4)
- dusp6 (dual specificity phosphatase 6)
- egfra (epidermal growth factor receptor a (erythroblastic leukemia viral (v-erb-b) oncogene homolog, avian))
- egr1 (early growth response 1)
- fgf10a (fibroblast growth factor 10a)
- fgf10b (fibroblast growth factor 10b)
- fgfrl1a (fibroblast growth factor receptor like 1a)
- fosab (Fos proto-oncogene, AP-1 transcription factor subunit b)
- fosl2 (FOS like 2, AP-1 transcription factor subunit)
- foxc1b (forkhead box C1b)
- fscn2b (fascin actin-bundling protein 2, retinal b)
- gadd45ab (growth arrest and DNA damage inducible alpha b)
- gadd45ba (growth arrest and DNA damage inducible beta a)
- gfi1aa (growth factor independent 1A transcription repressor a)
- gja4 (gap junction protein alpha 4)
- gli2a (GLI family zinc finger 2a)
- hapln1a (hyaluronan and proteoglycan link protein 1a)
- igfbp1a (insulin like growth factor binding protein 1a)
- il4r.1 (interleukin 4 receptor, tandem duplicate 1)
- itgb1a (integrin subunit beta 1a)
- jdp2b (Jun dimerization protein 2b)
- kank3 (KN motif and ankyrin repeat domains 3)
- kita (KIT proto-oncogene, receptor tyrosine kinase a)
- klf4 (KLF transcription factor 4)
- mmp14a (matrix metallopeptidase 14a (membrane-inserted))
- mmp14b (matrix metallopeptidase 14b (membrane-inserted))
- mmp15b (matrix metallopeptidase 15b)
- mmp2 (matrix metallopeptidase 2)
- msrb3 (methionine sulfoxide reductase B3)
- myo1b (myosin IB)
- nocta (nocturnin a)
- ntn1a (netrin 1a)
- otol1a (otolin 1a)
- p4ha2 (procollagen-proline, 2-oxoglutarate 4-dioxygenase (proline 4-hydroxylase), alpha polypeptide 2)
- pard6gb (par-6 family cell polarity regulator gamma b)
- pax3a (paired box 3a)
- pcsk5a (proprotein convertase subtilisin/kexin type 5a)
- pdgfrb (platelet-derived growth factor receptor, beta polypeptide)
- pdlim7 (PDZ and LIM domain 7)
- pdx1 (pancreatic and duodenal homeobox 1)
- piezo1 (piezo type mechanosensitive ion channel component 1 (Er blood group))
- pkz (protein kinase containing Z-DNA binding domains)
- plod1a (procollagen-lysine, 2-oxoglutarate 5-dioxygenase 1a)
- rbm24a (RNA binding motif protein 24a)
- rpl5a (ribosomal protein L5a)
- s100s (S100 calcium binding protein S)
- sdc2 (syndecan 2)
- sdc4 (syndecan 4)
- selenon (selenoprotein N)
- septin9a (septin 9a)
- slc17a8 (solute carrier family 17 member 8)
- slc20a1b (solute carrier family 20 member 1b)
- socs3a (suppressor of cytokine signaling 3a)
- spry4 (sprouty homolog 4 (Drosophila))
- stat6 (signal transducer and activator of transcription 6, interleukin-4 induced)
- tars1 (threonyl-tRNA synthetase 1)
- tcf21 (transcription factor 21)
- tfap2a (transcription factor AP-2 alpha)
- ush1c (Usher syndrome 1C)
- vegfd (vascular endothelial growth factor D)
- wls (Wnt ligand secretion mediator)
- wt1a (WT1 transcription factor a)
- wt1b (WT1 transcription factor b)
- xbp1 (X-box binding protein 1)
